Organism: Homo sapiens
Source: Enrichr library Rummagene kinases
Set type: gene sets mined from supplementary tables of open-access papers
Resource: https://rummagene.com/

Genes (50):
ATF3, BCL11A, CDKN1A, CEMIP2, DNAJB4, EPHA2, ERRFI1, FBXO28, FFAR2, FOSL1, GADD45A, GLCCI1, HK2, HMGCS1, HSPH1, IER5L, INHBA, INPP1, MAS1, NINL, NIPAL1, OLR1, PDK4, PENK, PGBD5,
PGC, PHLDA1, PLAT, PLK2, PLK3, PPM1D, PTP4A1, RBM14, RBM14-RBM4, RNF24, RUNX2, SERPINE1, SERTAD1, SIPA1L2, SIRT7, SLC35F1, SLC7A1, STK31, TNFRSF10A, TNFRSF10B, TNFRSF10C, TNFRSF10D, TOB1, TSLP, TXK

Gene list: PMC9825407-41467 2022 35624 MOESM11 ESM.xlsx-Supplementary Fig 13-Supplementary Figure 13 RNAseq 0H And 4 Hours In High 24h-p-ERK1 2 Group MAPK3
Study: PMC9825407
